Organism: Homo sapiens
Source: ChEA3 tissue library, cervix
Content: genes co-expressed with the factor in samples of this tissue

Co-expressed genes (300):
CTSS, FCAR, SLC9A4, CD53, ZPR1, WDR31, NR1I3, SLC16A10, IGSF6, DISP2, SPIB, CYTIP, BMPR1B, USP8, LCMT2, CLEC7A, EVI2A, MS4A6A, COMMD6, SCYL3, TNFSF13B, NPFFR1, LYZ, RP11-44F14.1, RASGRP3,
CD48, ZNF527, CARD16, AIF1, CASP1, ITGAX, GMFG, TMBIM4, KCNJ2, RGS2, Z97634.3, NEUROD2, SCAPER, SELENOK, PTPRC, ATAD3C, TYROBP, ANKRD44, GLRX, CD28, LY96, CYP4F8, EVI2B, NMNAT1, RPL3P4,
CD69, LCP1, RP11-382D8.5, RUNX3, CTD-2521M24.4, NLRP3, SLC7A7, COX17, GIMAP2, FCER1G, DNMT3A, ST8SIA4, SINHCAFP3, ARHGDIB, MAFF, FCGR3A, CREM, FCGR2B, LPAR4, CCNH, LAIR1, HAMP, GPR183, CD86, CAMK2B,
PIK3AP1, ARHGAP15, EYA1, ZNF660, CD300E, RP11-139K1.2, GLB1L3, HAVCR2, SERPINB9, APOBEC3D, LY86, LILRB2, TREM1, C3orf70, AC090498.1, FGL2, HLA-DMA, BCL2L15, C9orf72, MEFV, FERMT3, CLEC4E, PILRA, LAMTOR3, PTPRE,
ZNF382, CWC25, RGS1, GTF2H5, ITK, C1orf162, TTC7B, PLAUR, TMEM35B, MAP3K13, PDCL3, CLEC12A, CTB-63M22.1, LST1, CAPS, FAM193A, CYB5A, MANSC1, SIGLEC15, PIK3R5, FBXO6, CLEC4A, ADGRE3, IZUMO2, NCF2,
CASP4, ZNF713, P2RX4, COXFA4L3, IFNGR1, ENTPD1, PNPLA8, EREG, RP11-346I3.2, ZNF793, PRAM1, SERPINA1, FPR1, TNFRSF9, RENBP, CCNB3P1, ALOX5AP, B2M, ZNF844, CLVS1, RALYL, RP11-691N7.6, SLC4A8, CPPED1, RNASE6,
RP11-231P20.2, ELOC, RASGEF1B, EAF2, RPS6KA6, ACKR2, CD58, JMJD1C, AC016708.2, EYA3, NFKBID, SPINK9, HCLS1, CPVL, CTC-539A10.7, PLEK, PDGFA, AQP9, SAG, GPR65, ATG3, TSPAN10, FGF23, MMP12, KCNJ3,
TMEM71, AMZ2P1, GPR84, MS4A4A, ZNF490, USP15, APOBEC3A, CLEC2B, KCNJ15, CYP20A1, LGALS2, AC016712.1, RP11-1348G14.1, SLA, ZNF90, DNAAF1, FPR3, ALPK1, NSRP1, S100A12, CSF1R, TMEM130, AL513523.1, AL513523.2, MYO9A,
RPL36A-HNRNPH2, PECAM1, AL592183.1, MS4A7, VPS29, TRIM73, LRRC69, CKLF-CMTM1, SAMSN1, LPXN, CDKAL1, TRIM13, LILRA2, CYBB, RP11-706O15.8, YWHAQP5, AC073055.2, NAAA, ZNG1E, RPS27L, ZNF708, TBXAS1, PEAK3, HLA-DPA1, KLRB1,
LY9, IQGAP2, RRN3P1, IFI30, NAMPTP1, BCL2A1, TET2, TPMT, AC016739.2, TMSB4XP4, CFAP221, RILPL2, FCN1, MRPS18C, MAP3K7CL, LILRA3, BST1, ANKRD12, RP11-864N7.2, DOCK8, C2orf81, NPL, CH17-60O17.11, IGHVII-44-2D, CLEC4D,
LMNTD1, ADA2, AC017079.4, FCRL2, PLEKHA3, AC069542.1, ARHGAP25, SLC11A1, COQ10B, RPL34, EMC3, MRPS33, CD3D, RP11-730A19.5, HLA-DPB1, CXCL14, UBE2W, LILRA5, PTCHD1, HCK, ZNF302, GIMAP1, ATP5PF, TNFRSF1B, SRGN,
MNDA, USP4, C3AR1, ASAH1, CFP, PRKCB, MILR1, TBC1D7, BIN2, RP11-771F20.1, THEMIS2, HLA-DRA, CCDC152, FCER1A, TFEC, RHBG, C3orf62, TANK, SS18L2, CRYZL1, CKLF, CLEC5A, RNF13, IAH1, SIGLEC10

Transcription factor: ZNF665 (zinc finger protein 665)
